Organism: Homo sapiens
Source: Enrichr library DisGeNET
Set type: genes associated with a disease
Resource: https://www.disgenet.org

Genes (12):
TM7SF2, STXBP2, PRF1, NLRC4, UNC13D, IRF5, CD28, ANGPT1, IL6, FSTL1, PLG, IL18

Gene list: Macrophage Activation Syndrome
